Organism: Canis lupus familiaris
Source: Gene Ontology annotations
Aspect: cellular component
Evidence codes: IBA biological aspect of ancestor; IEA electronic annotation; ISS sequence or structural similarity

Genes annotated directly (4):
- SPMIP11 (sperm microtubule inner protein 11): is active in, IBA; IEA
- SPMIP8 (sperm microtubule inner protein 8): is active in, IBA; IEA
- TEKT1 (tektin 1): is active in, IEA; ISS
- TEKTIP1 (tektin bundle interacting protein 1): is active in, IBA; IEA

Genes annotated directly: is active in, IEA (17):
- CFAP107 (cilia and flagella associated protein 107)
- CFAP161 (cilia and flagella associated protein 161)
- CFAP95 (cilia and flagella associated protein 95)
- CIMIP2A (ciliary microtubule inner protein 2A)
- CIMIP2C (ciliary microtubule inner protein 2C)
- DUSP21 (dual specificity phosphatase 21)
- EFHB (EF-hand domain family member B)
- EFHC2 (EF-hand domain containing 2)
- MNS1 (meiosis specific nuclear structural 1)
- NME7 (NME/NM23 family member 7)
- PIERCE2 (piercer of microtubule wall 2)
- RIBC1 (RIB43A domain with coiled-coils 1)
- RIBC2 (RIB43A domain with coiled-coils 2)
- SPMIP6 (sperm microtubule inner protein 6)
- SPMIP9 (sperm microtubule inner protein 9)
- TEKT3 (tektin 3)
- TEKT5 (tektin 5)

GO term: axonemal A tubule inner sheath
A structural network of microtubule inner proteins (MIPs) located inside the lumen of the A tubule of the axonemal microtubule doublet that helps stabilize the A tubule.
Identifier: GO:0160111
Parent terms: is a cellular anatomical structure; part of A axonemal microtubule; part of axonemal microtubule doublet inner sheath
